Organism: Homo sapiens
Source: Rat Genome Database disease ontology annotations
Evidence codes: IAGP association of genotype and phenotype

Genes annotated directly (1):
- PPP2R5C (protein phosphatase 2 regulatory subunit B'gamma): IAGP from ClinVar; IAGP from OMIM; IAGP from ClinVar PMID:25741868; 1 more

Disease: Houge-Janssens Syndrome 4
A disease characterized by global developmental delay, hypotonia, delayed walking, variably impaired intellectual development, behavioral abnormalities, and poor or absent speech. Caused by heterozygous mutation in the PPP2R5C gene on chromosome 14q32.
Identifier: DOID:9009342
Synonyms: HJS4; PPP2R5C-RELATED DISORDER
Parent terms: is a Houge-Janssens Syndrome
